chondroitin hydrolase activity
Bos taurus, Gene Ontology annotations

Catalysis of the hydrolysis of hexosaminic linkages in chondroitin, a linear polymer structure composed of the repeating disaccharide unit [->4)-D-glucuronic acid-(1->3)-N-acetyl-D-galactosamine-(1-], also written as [->4GlcUA1->3GalNAc1-].

Identifier: GO:0052757
Synonyms: chondroitin endo-beta-galactosaminidase activity
Parent terms: is a endogalactosaminidase activity
Aspect: molecular function
Evidence codes: IEA electronic annotation

Genes annotated directly (2):
- HYAL4 (hyaluronidase 4): enables, IEA
- HYAL1 (hyaluronidase 1): enables, IEA
